Organism: Dictyostelium discoideum
Source: Gene Ontology annotations
Aspect: biological process
Evidence codes: IBA biological aspect of ancestor

Genes annotated directly (2):
- DDB_G0271832 (hypothetical protein): involved in, IBA
- exosc10 (3'-5' exonuclease): involved in, IBA

GO term: nuclear polyadenylation-dependent snoRNA catabolic process
The chemical reactions and pathways occurring in the nucleus and resulting in the breakdown of a small nucleolar RNA (snoRNA) molecule, initiated by the enzymatic addition of a sequence of adenylyl residues (polyadenylation) at the 3' end the target snoRNA.
Identifier: GO:0071036
Parent terms: is a sno(s)RNA catabolic process; is a nuclear RNA surveillance
